# negative regulation of cell differentiation involved in embryonic placenta development

Organism: Mus musculus
Source: Gene Ontology annotations
Aspect: biological process
Evidence codes: IDA direct assay

Any process that decreases the rate, frequency or extent of cell differentiation that contributes to the progression of the placenta over time, from its initial condition to its mature state.

Genes annotated directly (1):
- Snai1 (snail family zinc finger 1): acts upstream of or within, IDA PMID:9676199

Identifier: GO:0060806
Parent terms: is a negative regulation of cell differentiation; is a regulation of cell differentiation involved in embryonic placenta development; is a negative regulation of reproductive process
Regulates: negatively regulates cell differentiation involved in embryonic placenta development
